GO term: class I DNA-(apurinic or apyrimidinic site) endonuclease activity
Species: Saccharomyces cerevisiae S288C
Database: Gene Ontology annotations
Description: Catalysis of the cleavage of an AP site 3' of the baseless site by a beta-lyase mechanism, leaving an unsaturated aldehyde, termed a 3'-(4-hydroxy-5-phospho-2-pentenal) residue, and a 5'-phosphate.
Identifier: GO:0140078
Synonyms: AP site-DNA 5'-phosphomonoester-lyase activity; class I DNA-(apurinic or apyrimidinic site) lyase activity; DNA-(apurinic or apyrimidinic site) 5'-phosphomonoester-lyase activity; DNA-(apurinic or apyrimidinic site) lyase activity
Parent terms: is a DNA-(apurinic or apyrimidinic site) endonuclease activity; is a carbon-oxygen lyase activity
Aspect: molecular function
Evidence codes: EXP inferred from experiment; IEA electronic annotation

Genes annotated directly (3):
- NTG2 (bifunctional N-glycosylase/AP lyase NTG2): enables, IEA
- OGG1 (8-oxoguanine glycosylase OGG1): enables, IEA
- NTG1 (bifunctional N-glycosylase/AP lyase NTG1): enables, EXP PMID:20194111; IEA
